Organism: Homo sapiens
Source: miEAA, NPInter mature

microRNAs (15):
- hsa-miR-148a-3p
- hsa-miR-148b-3p
- hsa-miR-152-3p
- hsa-miR-153-3p
- hsa-miR-1825
- hsa-miR-18a-3p
- hsa-miR-193a-3p
- hsa-miR-193b-3p
- hsa-miR-1972
- hsa-miR-3529-5p
- hsa-miR-379-3p
- hsa-miR-455-3p
- hsa-miR-615-3p
- hsa-miR-619-3p
- hsa-miR-9-3p

microRNA set: ARHGEF17
